Organism: Homo sapiens
Source: DGIdb

Targets (4):
- MAPT (microtubule associated protein tau): DTC
- USP1 (ubiquitin specific peptidase 1): DTC
- USP2 (ubiquitin specific peptidase 2): DTC
- VDR (vitamin D receptor): DTC

Compound: ALLOXAN
